# (2S)-2-(biphenyl-4-yloxy)-3-phenylpropanoic acid

Organism: Homo sapiens
Source: DSigDB
Evidence: ChEMBL activity

Targets (2):
- PPARA (peroxisome proliferator activated receptor alpha)
- PPARG (peroxisome proliferator activated receptor gamma)
